GAD Gene-Disease Associations
Organism: Homo sapiens
Source: Harmonizome
Gene-disease associations curated from genetic association studies

CDKN2A (oral carcinoma; disease cluster belonging to disease group cancer (Genetic Association Database))
HLA-DQB1, HLA-DRB1 (polyangiitis)
COL5A1 (range of motion measurements; disease cluster belonging to disease group other (Genetic Association Database))
CYP2A6 (cyp2a6 phenotype; disease cluster belonging to disease group pharmacogenomic (Genetic Association Database))
BRCA1, BRCA2 (genotyping of frequent brca1/2 snps; disease cluster belonging to disease group normalvariation (Genetic Association Database))
TP53 (ring sideroblasts; disease cluster belonging to disease group other (Genetic Association Database))
SLC6A4 (anorexia nervosa and food intake; disease cluster belonging to disease group psych (Genetic Association Database))
P2RY12 (injured arteries.; disease cluster belonging to disease group other (Genetic Association Database))
AHR, AHRR, AR, ARNT, NR5A1, SRD5A2 (micropenis; Abnormally small penis. At birth, the normal penis is about 3 cm (stretched length from pubic tubercle to tip of penis) with micropenis less than 2.0-2.5 cm. (Human Phenotype Ontology, HP_0000054))
SLC6A4 (loudness dependence; disease cluster belonging to disease group other (Genetic Association Database))
KLK11, PGR, SAI1, TP53 (ovarian carcinoma; Tumors or cancer of the OVARY. These neoplasms can be benign or malignant. They are classified according to the tissue of origin, such as the surface EPITHELIUM, the stromal endocrine cells, and the totipotent GERM CELLS. (Experimental Factor Ontology, EFO_0001075))
ADRA2C, ADRB1 (tachycardia; A rapid heartrate that exceeds the range of the normal resting heartrate for age. (Human Phenotype Ontology, HP_0001649))
GNAS, TSHR (thyroid nodule; Pathological nodule in the thyroid gland, often filled with colloid; some are indicative of adenoma or carcinoma. (BRENDA Tissue and Enzyme Source Ontology, BTO_0002617))
UGT1A1, UGT1A7 (gilbert disease)
ABCB1, CCHCR1, CYP2B6, CYP3A4, CYP3A5, POLR3G (nevirapine)
HTR1B, MAOA, SLC6A4, TPH1 (aggressive behavior; A behavioral interaction between organisms in which one organism has the intention of inflicting physical damage on another individual. (Gene Ontology, GO_0002118))
VEGFA (18f-fluorodeoxyglucose uptake; disease cluster belonging to disease group pharmacogenomic (Genetic Association Database))
COL1A1 (mild chondrodysplasia; disease cluster belonging to disease group other (Genetic Association Database))
UGT1A1 (hyperbilirubinemia, neonatal; jaundice; disease cluster belonging to disease group metabolic (Genetic Association Database))
MSTN (strength measures; disease cluster belonging to disease group aging (Genetic Association Database))
ATP10D, CNTNAP4, RAB3IL1, TM4SF5, ZNF101 (sphingolipids)
HLA-DQB1 (polymyositis; dermatomyosis; disease cluster belonging to disease group immune (Genetic Association Database))
ABCB1 (cyclosporine nephrotoxicity; disease cluster belonging to disease group pharmacogenomic (Genetic Association Database))
SLC6A3 (negative parenting; disease cluster belonging to disease group psych (Genetic Association Database))
DRD2 (heritability of stature; disease cluster belonging to disease group other (Genetic Association Database))
PAPSS2 (exercise; Activity that requires physical or mental exertion, especially when performed to develop or maintain fitness. (Experimental Factor Ontology, EFO_0000483))
GSTP1, HOMER1, HOMER2, PDYN, SLC6A4 (cocaine dependence; A drug dependence that is a psychological dependency on the regular use of cocaine. (Human Disease Ontology, DOID_9975))
FOLH1 (folate)
STAT3 (job's syndrome; OMIM mapping confirmed by DO. [SN]. (Human Disease Ontology, DOID_3261))
ACE (cough; coughing; disease cluster belonging to disease group unknown (Genetic Association Database))
